HLA-DRB1 (Homo sapiens): relations recorded in curated interaction databases

HLA-DRB1 interacts with ABCA2 (BioGRID) [PMID 33961781]; ADAM9 (BioGRID) [PMID 33961781]; AHCTF1 (BioGRID) [PMID 33961781]; ANXA11 (BioGRID) [PMID 20458337]; ASIC4 (BioGRID) [PMID 33961781]; ATP12A (BioGRID) [PMID 33961781]; ATP1B1 (BioGRID) [PMID 20458337]; ATP1B4 (BioGRID) [PMID 33961781]; ATP2A3 (BioGRID) [PMID 33961781]; BAG1 (IntAct) [PMID 24428437]; BPNT2 (IntAct/BioGRID) [PMID 28514442]; BTN2A2 (IntAct/BioGRID) [PMID 28514442, 33961781]; BTNL2 (BioGRID) [PMID 33961781]; CACNA2D2 (BioGRID) [PMID 33961781]; CACNG7 (BioGRID) [PMID 33961781]; CADM4 (BioGRID) [PMID 33961781]; CD1A (BioGRID) [PMID 33961781]; CD1D (HPRD) [PMID 6955026]; CD38 (HPRD) [PMID 15941914]; CD74 (IntAct/BioGRID/HPRD) [PMID 6955026, 7519244, 21131964, 33961781]; CD9 (IntAct) [PMID 23289620]; CHST8 (BioGRID) [PMID 33961781]; CLEC4E (BioGRID) [PMID 33961781]; CLSTN3 (BioGRID) [PMID 33961781]; CNDP1 (BioGRID) [PMID 26186194].
HLA-DRB1 interacts with CNNM1 (IntAct/BioGRID) [PMID 28514442, 33961781]; CTAG1A (HPRD) [PMID 11782380]; CTAG1B (HPRD) [PMID 11782380]; CTDNEP1 (IntAct/BioGRID) [PMID 28514442, 33961781]; CYB5D2 (BioGRID) [PMID 33961781]; DGCR2 (BioGRID) [PMID 33961781]; DISC1 (IntAct) [PMID 31413325]; ECEL1 (BioGRID) [PMID 33961781]; EIF2AK3 (IntAct/BioGRID) [PMID 28514442, 33961781]; EMC6 (IntAct/BioGRID) [PMID 28514442, 33961781]; ENTPD2 (BioGRID) [PMID 33961781]; EXTL2 (BioGRID) [PMID 33961781]; FNDC4 (BioGRID) [PMID 26186194]; GALNT5 (BioGRID) [PMID 33961781]; GFRA3 (BioGRID) [PMID 33961781]; GPAA1 (BioGRID) [PMID 33961781]; GRIN3B (BioGRID) [PMID 33961781]; GXYLT1 (BioGRID) [PMID 33961781]; HLA-A (BIND) [PMID 8316295]; HLA-C (BioGRID) [PMID 33961781]; HLA-DMA (IntAct/BioGRID/HPRD) [PMID 9371817, 11070170, 21131964]; HLA-DMB (IntAct) [PMID 21131964]; HLA-DPB1 (BioGRID) [PMID 33961781]; HLA-DQB1 (BioGRID) [PMID 33961781]; HLA-DRA (BIND/IntAct/DIP/BioGRID/HPRD) [PMID 6955026, 7477400, 7519244, 8145819, 8316295, 8570625 and 20 more].
HLA-DRB1 interacts with HLA-DRB3 (IntAct/BioGRID) [PMID 26186194, 28514442, 33961781]; HLA-DRB5 (IntAct/BioGRID) [PMID 26186194, 28514442, 33961781]; HLA-E (BioGRID) [PMID 33961781]; HLA-F (BioGRID) [PMID 33961781]; HLA-G (BioGRID) [PMID 33961781]; HSP90AA1 (BioGRID) [PMID 20458337]; HSP90AB1 (BioGRID) [PMID 20458337]; HSPA1A (IntAct) [PMID 24428437]; HSPA8 (BioGRID) [PMID 20458337]; ITFG1 (BioGRID) [PMID 33961781]; ITGA6 (IntAct/BioGRID) [PMID 28514442]; KCNN4 (BioGRID) [PMID 33961781]; KIAA0319L (IntAct/BioGRID) [PMID 28514442, 33961781]; KIAA2013 (BioGRID) [PMID 33961781]; MAGEA3 (BioGRID) [PMID 12393675]; MARCHF1 (BioGRID) [PMID 23264739]; MBNL1 (BioGRID) [PMID 33961781]; MBP (IntAct/HPRD) [PMID 9782128, 21131964]; MIA3 (BioGRID) [PMID 33961781]; MME (IntAct) [PMID 23289620]; MMGT1 (BioGRID) [PMID 33961781]; MPPE1 (IntAct/BioGRID) [PMID 28514442, 33961781]; MPZL2 (BioGRID) [PMID 33961781]; MR1 (BioGRID) [PMID 33961781]; MS4A1 (BioGRID) [PMID 20458337].
HLA-DRB1 interacts with MST1R (BioGRID) [PMID 33961781]; NAALADL2 (BioGRID) [PMID 26186194]; NDUFA12 (BioGRID) [PMID 33961781]; NDUFA2 (BioGRID) [PMID 33961781]; NDUFA6 (BioGRID) [PMID 33961781]; NDUFA9 (BioGRID) [PMID 33961781]; NDUFB4 (BioGRID) [PMID 33961781]; NDUFB8 (BioGRID) [PMID 33961781]; NDUFV3 (BioGRID) [PMID 33961781]; NETO2 (BioGRID) [PMID 33961781]; NMU (BioGRID) [PMID 33961781]; NOMO1 (BioGRID) [PMID 33961781]; NPC1 (BioGRID) [PMID 33961781]; NRG1 (BioGRID) [PMID 33961781]; NUCB1 (BioGRID) [PMID 33961781]; OGN (BioGRID) [PMID 26186194]; PDE3B (IntAct/BioGRID) [PMID 28514442, 33961781]; PHOSPHO1 (BioGRID) [PMID 26186194]; PIGS (BioGRID) [PMID 33961781]; PKM (BioGRID) [PMID 20458337]; POM121 (BioGRID) [PMID 33961781]; POM121C (BioGRID) [PMID 33961781]; PON2 (BioGRID) [PMID 33961781]; PRF1 (BioGRID) [PMID 33961781]; PTPRN (BioGRID) [PMID 33961781].
HLA-DRB1 interacts with RAB29 (BioGRID) [PMID 33961781]; RNF149 (IntAct/BioGRID) [PMID 28514442, 33961781]; RNF5 (BioGRID) [PMID 33961781]; ROR2 (BioGRID) [PMID 33961781]; RUNX1 (IntAct) [PMID 35914814]; SARAF (BioGRID) [PMID 33961781]; SCARB1 (BioGRID) [PMID 33961781]; SCNN1A (BioGRID) [PMID 33961781]; SEMA4F (IntAct/BioGRID) [PMID 28514442, 33961781]; SIRPD (BioGRID) [PMID 33961781]; SLC25A31 (BioGRID) [PMID 33961781]; SLC39A10 (BioGRID) [PMID 33961781]; SQLE (IntAct/BioGRID) [PMID 28514442, 33961781]; SSBP2 (BioGRID) [PMID 33961781]; ST8SIA3 (BioGRID) [PMID 33961781]; STARD3 (BioGRID) [PMID 33961781]; TCTN2 (IntAct) [PMID 28514442]; TMED6 (BioGRID) [PMID 33961781]; TMEM106A (BioGRID) [PMID 33961781]; TMEM106B (BioGRID) [PMID 33961781]; TMEM106C (BioGRID) [PMID 33961781]; TMEM131 (BioGRID) [PMID 33961781]; TMEM131L (BioGRID) [PMID 33961781]; TMEM201 (BioGRID) [PMID 33961781]; TMEM59 (BioGRID) [PMID 33961781].
HLA-DRB1 interacts with TMEM67 (BioGRID) [PMID 33961781]; TPI1 (BIND) [PMID 10049939]; TRA (BioGRID) [PMID 11877480]; TRAC (BIND/IntAct) [PMID 11060013, 11877480]; TRBC1 (BIND/IntAct) [PMID 11060013, 11877480]; TRIM21 (BioGRID) [PMID 18022694]; TUBA1A (BioGRID) [PMID 33961781]; TUBB8 (BioGRID) [PMID 33961781]; UGT1A7 (BioGRID) [PMID 33961781]; VCP (BioGRID) [PMID 18022694]; YWHAE (BioGRID) [PMID 20458337]; ZDHHC17 (BioGRID) [PMID 24705354].